Organism: Homo sapiens
Source: ChEA3 tissue library, adipose
Content: genes co-expressed with the factor in samples of this tissue

Co-expressed genes (300):
OR8H1, OR9G2P, RP11-38O14.6, RP11-219H23.1, RP11-432M8.19, USP9YP26, CTD-2272G21.1, EXTL2P1, CRPP1, RP11-347H15.6, HIGD1AP5, RP11-275A14.1, RP11-61K20.1, OR6C1, RPL37P21, USP9YP12, USP9YP27, FTH1P9, SURF6P1, CTC-457E21.7, RP11-758M4.3, RP11-379J13.1, RPS17P17, RP11-643N23.1, RP11-75N20.2,
TRIM60P3Y, RP5-1014O16.1, RBMY2QP, SIAH1P1, CTD-2008P7.7, RP11-298E10.1, RP11-313I2.13, RP1-90J4.2, ARL2BPP5, OR5D3, TSPY15P, TXNL1P1, CEND1P1, RP11-252O18.2, RPL29P29, KRT16P5, MRPL50P4, RP11-17M15.4, RP11-702L6.1, AP000362.1, RP11-413N13.1, GPM6BP3, UBA52P9, VN1R74P, MGAT2P2,
ZNF92P1Y, RP11-598D12.1, RP11-10F11.3, NEK4P3, RP11-2L13.1, S100A7P3, RP4-620E11.5, FTH1P6, FGF3, AC110754.3, MBD3L4, FTLP18, AC006499.4, OR5D13, KRTAP19-7, RP1-85D24.2, TAAR2, CH17-223I5.10, RP11-575G13.3, RP5-901A4.5, TSPY25P, CDY1B, DEFB133, USP9YP34, RP11-196D18.2,
RP11-541G7.4, RP11-643A5.1, RP13-359K18.1, MTCYBP9, LRRC34P2, POU5F1P7, NDFIP1P1, AARS1P1, ABC8-43014700C16.1, AC005042.1, AC006335.10, AC006499.9, AC007322.3, AC007322.5, AC007742.3, AC008622.1, AC009121.1, LINC03052, AC010086.5, AC010141.8, AC010154.2, AC010518.3, AC011380.1, AC012363.1, AC016734.1,
AC017019.1, AC018902.1, AC022210.1, AC026449.1, AC055866.1, AC063956.1, AC063956.2, AC069157.1, AC069499.1, AC073130.2, AC087651.1, AC091304.1, AC097463.2, AC098784.1, AC104581.1, AC105009.1, AC126407.1, AC127391.3, AF196972.10, AL049872.1, AL133475.1, AL135842.1, AL138751.1, AL158839.1, AL162426.1,
AL356135.1, AP000350.7, AP001506.1, AP001888.1, BTG4P1, CDY12P, CDY13P, CDY15P, CDY19P, CDY8P, CH17-184J24.2, CH17-184J24.3, CH17-184J24.4, CH17-184J24.5, CH17-220P3.1, CH17-220P3.2, CH17-220P3.3, CH17-223I5.1, CH17-223I5.7, CLUHP2, COX6CP8, CR759815.1, CR847794.1, CT476828.1, CT476828.10,
CT476828.12, CT476828.13, CT476828.14, CT476828.15, CT476828.16, CT476828.17, CT476828.18, CT476828.19, CT476828.2, CT476828.23, CT476828.24, CT476828.25, CT476828.3, CT476828.4, CT476828.6, CT476828.7, CT476828.8, CT476828.9, CT47A10, CT47A2, CT47A3, CT47A4, CT47A5, CT47A6, CT47A8,
CT47A9, CTA-125H2.3, CTD-2031P19.4, CTD-2057D4.2, CTD-2194M22.1, CTD-2230M5.1, CTD-2526A2.6, CTD-3216D2.4, CU104787.1, DASS-23B5.2, DAZ3, DEFB105B, DEFB106B, DEFB113, DEFB117, DNAJC19P3, DNM1P30, DUX4L10, DUX4L11, DUX4L12, DUX4L14, DUX4L15, DUX4L21, DBET, FABP5P13,
FCF1P9, GNG5P1, GS1-309P15.3, GU182338.2, GU182343.7, GU182353.5, GU182354.3, GU182354.5, GU182355.5, GU182358.3, GU182360.3, HLA-N, HSFY6P, HSFY7P, HSFY8P, IGHD1-1, IGHD1-14, IGHD1-20, IGHD1-26, IGHD1-7, IGHD1OR15-1A, IGHD1OR15-1B, IGHD2-21, IGHD2OR15-2A, IGHD2OR15-2B,
IGHD3-16, IGHD3-22, IGHD4-11, IGHD4-17, IGHD4-23, IGHD4-4, IGHD4OR15-4A, IGHD4OR15-4B, IGHD5-12, IGHD5-18, IGHD5-24, IGHD5-5, IGHD5OR15-5A, IGHD5OR15-5B, IGHD6-13, IGHD6-19, IGHD6-25, IGHD6-6, IGHD7-27, IGHV1OR16-2, IGHVII-1-1, IGHVII-15-1, IGHVII-26-2, IGHVII-46-1, IGHVII-49-1,
IGHVII-53-1, IGHVII-62-1, IGHVII-65-1, IGHVII-67-1, IGHVIII-22-2, IGHVIII-25-1, IGHVIII-26-1, IGHVIII-47-1, IGHVIII-5-1, IGHVIII-5-2, IGHVIII-67-2, IGHVIII-82, IGHVIV-44-1, IGKV1-22, IGKV1-35, IGKV2-19, IGKV2-38, IGKV2D-19, IGKV2D-36, IGKV3-34, IGLV3-30, IGLV3-31, IGLVI-42, IGLVIV-66-1, IGLVVI-22-1,
KB-1582A10.2, KRT18P53, KRTAP19-10P, KRTAP19-11P, KRTAP19-9P, KRTAP20-4, KRTAP9-10P, KRTAP9-11P, KSR1P1, LL22NC03-23C6.15, LL22NC03-84E4.8, MED13P1, MICG, MOB1AP2, MRPS18BP1, MTCO1P56, MTCO2P32, MTCO3P46, MTND1P1, MTND2P3, MTND3P3, MTND6P1, NMTRS-TGA3-1, NUP210P2, OFD1P13Y

Transcription factor: TGIF2LY (TGFB induced factor homeobox 2 like Y-linked)
